Relations of Homo sapiens TUBA8 in MSigDB transcription factor motif sets, through Pathway Commons

TUBA8 has its expression controlled by ESR1; HNF1A; MAZ; PITX2; REPIN1.